THERAPEUTIC MELATONIN
Homo sapiens, Harmonizome dataset DGIdb Drug Targets 2026

Link: https://dgidb.org/results?searchType=drug&searchTerms=THERAPEUTIC MELATONIN
Set type: drug
Association: protein-drug associations by data aggregation and curation
Measurement: association by data aggregation

Genes (21):
PER1 MAP2 AANAT GHRH TMSB10 GCLM RORA CYP3A43 CYP3A7 IFNG BGLAP GFAP ALOX5 MAOB IL1B RARA TGFB1 BAX PRL MYC PIK3CG
